# abnormal circulating insulin level

Organism: Mus musculus (genes given as human orthologs)
Source: Harmonizome dataset MPO Gene-Phenotype Associations
Set type: phenotype
Association: gene-phenotype associations from phenotyping studies of knockout mice
Measurement: association by various assays depending on phenotype

any anomaly in the blood concentration of the polypeptide hormone, secreted by beta cells of the pancreas, that promotes glucose utilization, protein synthesis, and the formation and storage of neutral lipids (Mammalian Phenotype Ontology, MP_0001560)

Genes (318):
ACACB, ACTB, ADCY3, ADCYAP1, ADCYAP1R1, ADIPOQ, ADIPOR1, ADIPOR2, ADRA1B, AGPAT2, AGTR2, AHSG, AKAP5, AKT2, ALMS1, ALX3, ANGPTL6, ANKRD26, ANXA1, APOA2, AQP7, ARRDC3, ASIP, ATF4, ATP5F1A,
ATXN2, AZIN2, BAD, BAG3, BBS4, BCAT2, BDNF, BGLAP, BRD2, BRS3, BSCL2, C3, C5AR2, CACNA1B, CACNA1D, CARTPT, CAV1, CAVIN1, CBL, CBX6, CCDC80, CCL13, CD38, CDK4, CDKAL1,
CEACAM1, CEBPA, CEBPB, CERS6, CHD7, CHRM3, CNR1, COL1A1, COL5A3, CPE, CPT1C, CRBN, CREBBP, CRH, CRTC1, CRTC2, CRTC3, CSF2, CTF1, CXCL14, CYB5R4, CYP11B2, CYP19A1, DBH, DNAJC3,
DOK1, DPP4, E2F1, EIF2AK3, EIF2S1, ERCC1, FABP1, FABP2, FABP4, FAM3B, FFAR1, FFAR2, FFAR4, FGF21, FGF23, FOXA1, FOXO1, FSTL3, FTO, G0S2, GAL, GAST, GATM, GCG, GCGR,
GCK, GCKR, GHR, GHRHR, GHRL, GIPR, GLIS3, GLP1R, GNAO1, GNAS, GNG7, GPAM, GPBAR1, GPD2, GPR26, GPR39, GPR68, GPRC6A, GSK3B, GUCY2C, GYS2, HADH, HADHA, HDC, HIF1AN,
HMGA1, HMGN3, HNF1A, HRH1, HRH3, HSD11B1, HTR2C, IAPP, IDE, IGF1, IGFBP3, IL10, IL1R1, ILDR2, INPP5K, INPPL1, INS, INSL5, INSR, IP6K1, IRS1, IRS2, ITPRID2, KCNA3, KCNB1,
KCNJ11, KDM3A, KL, KLB, KMT2B, KPTN, LCLAT1, LCMT1, LDLR, LEP, LEPR, LGALS12, LIPA, LIPE, LMNA, LPIN1, LRP5, MAFA, MAPK13, MAPK8, MARK2, MARK3, MARK4, MBD5, MC3R,
MC4R, MCHR1, MEN1, MGAM, MGAT4A, MGLL, MIER1, MIR184, MLXIPL, MOGAT2, MRAP2, MSTN, MYO7A, NCOA3, NCOR2, NEIL1, NMU, NOS3, NPBWR1, NPY1R, NPY2R, NPY5R, NPY6RP, NR1H4, NR2C2,
NTRK2, OCA2, OMA1, ONECUT1, OPRM1, OSMR, PASK, PCBD1, PCSK1, PCSK2, PDE10A, PDE3B, PDK4, PDPK1, PDX1, PEDS1, PFKM, PGR, PHOX2A, PIK3CA, PIK3R1, PIK3R2, PIP4K2B, PITPNA, PLA2G1B,
PLIN1, PNLIP, PNPLA2, POMC, PPARA, PPARG, PPARGC1A, PPP1R3C, PRKAA2, PRKAB1, PRKAB2, PRKAR2B, PRKCI, PRLH, PRLHR, PROX1, PTGS2, PTPN1, PTTG1, PYY, RAPGEF3, RASGRF1, RBM4, RIMS2, RLN3,
RPS6, RPS6KA3, RPS6KB1, SAMD4A, SCD, SCG5, SDC3, SEC61A1, SERP1, SERTAD2, SGMS1, SH2B2, SIDT2, SIK3, SIM1, SIRT1, SIRT3, SIRT6, SLC13A5, SLC16A1, SLC19A2, SLC25A13, SLC27A5, SLC2A2, SLC2A4,
SLC2A8, SLC30A8, SLC5A1, SLC5A10, SLC5A2, SLC6A19, SLC9B2, SNX5, SOCS2, SORBS1, SOX4, SPP1, SRA1, SST, SSTR5, STAT3, STEAP4, STX4, TBC1D1, TBC1D4, TCF7L2, TCIRG1, TERF2IP, TGFB1, TGM2,
THRA, TLR2, TLR4, TLR5, TNF, TNKS, TRH, TUB, TXNIP, TYK2, UCN3, USH1C, VGF, WDTC1, WFS1, WRN, ZBTB20, ZEB1

Link: http://www.informatics.jax.org/searches/Phat.cgi?id=MP:0001560
